microRNA set: GO0035255 ionotropic glutamate receptor binding
Species: Homo sapiens
Database: miEAA, miRWalk GO mature

microRNAs (29):
- hsa-miR-124-3p
- hsa-miR-34a-5p
- hsa-miR-155-5p
- hsa-miR-877-3p
- hsa-miR-331-3p
- hsa-miR-335-5p
- hsa-let-7b-5p
- hsa-miR-214-3p
- hsa-miR-221-3p
- hsa-miR-425-5p
- hsa-let-7e-5p
- hsa-miR-324-3p
- hsa-miR-1226-3p
- hsa-miR-26a-5p
- hsa-miR-16-5p
- hsa-miR-744-5p
- hsa-miR-532-3p
- hsa-miR-375-3p
- hsa-miR-30a-5p
- hsa-miR-320b
- hsa-miR-92a-3p
- hsa-miR-320a-3p
- hsa-miR-1307-3p
- hsa-miR-18a-3p
- hsa-miR-17-5p
- hsa-miR-615-3p
- hsa-miR-10a-5p
- hsa-miR-103a-3p
- hsa-miR-200a-3p
